Organism: Mus musculus
Source: miEAA, miRWalk GO mature

microRNAs (8):
mmu-miR-15a-5p mmu-miR-122-5p mmu-miR-149-5p mmu-miR-26a-5p mmu-miR-181a-5p mmu-miR-503-5p mmu-miR-30a-5p mmu-miR-31-5p

microRNA set: GO0032925 regulation of activin receptor signaling pathway
